# Hypoplastic hippocampus

Organism: Homo sapiens
Source: DisGeNET, all sources
Class: Congenital Abnormality

Score 0.1 to 0.3 (6):
SLC35A2, TBR1, CAMTA1, OSTM1, NDE1, CARS2

Score below 0.1, mostly text-mined (1):
- FOXG1 (forkhead box G1)

UMLS: C4476822
